GO term: transcription repressor complex
Species: Mus musculus
Database: Gene Ontology annotations
Description: A protein complex that possesses activity that prevents or downregulates transcription.
Identifier: GO:0017053
Synonyms: transcription factor inhibitor complex; transcriptional repressor complex
Parent terms: is a transcription regulator complex
Child terms with annotated genes: RNA polymerase II transcription repressor complex (23); Cry-Per complex (3)
Aspect: cellular component
Evidence codes: IBA biological aspect of ancestor; IDA direct assay; IEA electronic annotation; IPI physical interaction; ISO sequence orthology; ISS sequence or structural similarity; TAS traceable author statement

Genes annotated directly (35):
- Akirin2 (akirin 2): part of, ISS; ISO
- Bhlhe41 (basic helix-loop-helix family, member e41): part of, TAS PMID:12175508
- C1d (C1D nuclear receptor co-repressor): part of, IDA PMID:9405624
- Cbx5 (chromobox 5): part of, IDA PMID:12242305
- Cdx2 (caudal type homeobox 2): part of, IDA PMID:16325584
- Ctbp1 (C-terminal binding protein 1): part of, IDA PMID:18483224; IEA; ISO
- Ctbp2 (C-terminal binding protein 2): part of, IDA PMID:18483224
- Ddx20 (DEAD box helicase 20): part of, IDA PMID:12007404
- Depdc1a (DEP domain containing 1a): part of, ISS; IBA; ISO
- Etv3 (ets variant 3): part of, IDA PMID:12007404
- Gfi1 (growth factor independent 1 transcription repressor): part of, ISS; ISO
- Gli3 (GLI-Kruppel family member GLI3): part of, IDA PMID:12435627
- Gmnn (geminin): part of, IBA; IEA; ISO
- Gps2 (G protein pathway suppressor 2): part of, IDA PMID:25519902; IEA; ISO
- Hdac1 (histone deacetylase 1): part of, IPI with Jun PMID:17182846; IPI with Hdac2 PMID:17182846; IPI with Sin3a PMID:17182846; IPI with PR:Q60974 PMID:17182846; 3 more
- Hdac2 (histone deacetylase 2): part of, IPI with Hdac1 PMID:17182846; IPI with Jun PMID:17182846; IPI with Sin3a PMID:17182846; IPI with PR:Q60974 PMID:17182846; 3 more
- Insm1 (insulinoma-associated 1): part of, ISS; IBA; IEA; ISO
- Insm2 (insulinoma-associated 2): part of, IBA
- Jazf1 (JAZF zinc finger 1): part of, IEA; ISO PMID:15302918
- Jun (Jun proto-oncogene, AP-1 transcription factor subunit): part of, IPI with Hdac2 PMID:17182846; IPI with Sin3a PMID:17182846; IPI with PR:Q60974 PMID:17182846; IPI with Dach1 PMID:17182846; 1 more
- Lin37 (lin-37 DREAM MuvB core complex component): part of, IEA
- Lin9 (lin-9 DREAM MuvB core complex component): part of, IEA
- Mdm4 (MDM4 regulator of p53): part of, IBA; IEA; ISO
- Ncor1 (nuclear receptor co-repressor 1): part of, IPI with Hdac1 PMID:17182846; IPI with Jun PMID:17182846; IPI with Hdac2 PMID:17182846; IPI with Sin3a PMID:17182846; 3 more
- Pou5f1 (POU domain, class 5, transcription factor 1): part of, IDA PMID:16325584
- Prdm10 (PR domain containing 10): part of, IBA; ISO
- Prdm16 (PR domain containing 16): part of, IDA PMID:18483224
- Rest (RE1-silencing transcription factor): part of, IDA PMID:17130167; IBA; ISO; IEA
- Runx1t1 (RUNX1 translocation partner 1): part of, ISS
- Sin3a (SIN3 transcription regulator family member A): part of, IDA PMID:10734093; IPI with Hdac1 PMID:17182846; IPI with Jun PMID:17182846; IPI with Hdac2 PMID:17182846; 2 more
- Ski (ski proto-oncogene): part of, IDA PMID:12435627
- Sp3 (trans-acting transcription factor 3): part of, IDA PMID:17130167; ISO
- Tbl1x (transducin beta like 1 X-linked): part of, IBA; ISO
- Tbl1xr1 (Tbl1x/y related 1): part of, IBA; IEA; ISO
- Ywhab (tyrosine 3-monooxygenase/tryptophan 5-monooxygenase activation protein, beta polypeptide): part of, ISO; IEA

Genes annotated directly: part of, ISO (9):
Hdac4, Hoxc9, Ncor2, Spen, Zbtb16, Nr5a2, Rcor3, Hdgf, Sp1

Genes annotated directly: part of, IEA; ISO (22):
- Rcor1 (REST corepressor 1)
- Hmgb1 (high mobility group box 1)
- H1f0 (H1.0 linker histone)
- Arid4a (AT-rich interaction domain 4A)
- Rbbp8 (retinoblastoma binding protein 8, endonuclease)
- Men1 (multiple endocrine neoplasia 1)
- Relb (Relb proto-oncogene, NFKB subunit)
- Ar (androgen receptor)
- Jund (jun D proto-oncogene, AP-1 transcription factor subunit)
- Hey2 (hairy/enhancer-of-split related with YRPW motif 2)
- Gata1 (GATA binding protein 1)
- Kdm1a (lysine (K)-specific demethylase 1A)
- Elane (elastase, neutrophil expressed)
- Nr0b2 (nuclear receptor subfamily 0, group B, member 2)
- Zfpm1 (zinc finger protein, multitype 1)
- Rbpj (recombination signal binding protein for immunoglobulin kappa J region)
- Sdr16c5 (short chain dehydrogenase/reductase family 16C, member 5)
- Trp53 (transformation related protein 53)
- Mdm2 (MDM2 proto-oncogene)
- Coro2a (coronin, actin binding protein 2A)
- Smad3 (SMAD family member 3)
- N4bp2l2 (NEDD4 binding protein 2-like 2)

Genes annotated directly: part of, ISS; IEA; ISO (4):
Ccnd1 Hdac3 Mier1 Phf12

Further genes annotated to more specific terms (23):
Bin1 Cry2 Ctnnb1 Ctnnbip1 Dr1 Drap1 E2f6 Foxo3 Hdac5 Lin52 Lin54 Max Mga Mnt Mxd1 Mxi1 Myc Pasd1 Per2 Tbx15 Tbx18 Tbx22 Tfdp1
